microRNA set: RBM8A
Species: Homo sapiens
Database: miEAA, NPInter mature

microRNAs (29):
- hsa-miR-615-3p
- hsa-miR-513c-5p
- hsa-miR-328-3p
- hsa-miR-155-3p
- hsa-miR-629-3p
- hsa-miR-193b-3p
- hsa-miR-548x-3p
- hsa-miR-1283
- hsa-miR-758-3p
- hsa-miR-556-3p
- hsa-miR-193a-3p
- hsa-miR-3120-3p
- hsa-miR-877-3p
- hsa-miR-205-3p
- hsa-miR-32-3p
- hsa-miR-186-3p
- hsa-miR-2053
- hsa-miR-762
- hsa-miR-4282
- hsa-miR-4253
- hsa-miR-3144-3p
- hsa-miR-744-3p
- hsa-miR-532-3p
- hsa-miR-612
- hsa-miR-1285-3p
- hsa-miR-514b-3p
- hsa-miR-628-3p
- hsa-miR-634
- hsa-miR-550a-5p
